Adenomatoid Tumor
Homo sapiens, DisGeNET, all sources

UMLS: C0206675
Class: Neoplastic Process

Score below 0.1, mostly text-mined (14):
- TRAF7 (TNF receptor associated factor 7)
- CDKN2A (cyclin dependent kinase inhibitor 2A)
- L1CAM (L1 cell adhesion molecule)
- BAP1 (BRCA1 associated deubiquitinase 1)
- ANXA4 (annexin A4)
- CALB2 (calbindin 2)
- DPP4 (dipeptidyl peptidase 4)
- GATA3 (GATA binding protein 3)
- MKI67 (marker of proliferation Ki-67)
- NFKB1 (nuclear factor kappa B subunit 1)
- PAX8 (paired box 8)
- PDPN (podoplanin)
- MIB1 (MIB E3 ubiquitin protein ligase 1)
- H3P10 (H3 histone pseudogene 10)
